Organism: Danio rerio
Source: Alliance of Genome Resources disease annotations
Evidence codes: IEA electronic annotation

Associated genes (2):
- prodha (proline dehydrogenase (oxidase) 1a): implicated via orthology, IEA based on PRODH (Hsa)
- prodhb (proline dehydrogenase (oxidase) 1b): implicated via orthology, IEA based on PRODH (Hsa); IEA based on slgA (Dme)

Disease: hyperprolinemia type 1
A hyperprolinemia that has material basis in homozygous or compound heterozygous mutation in the proline dehydrogenase gene on chromosome 22q11.
Identifier: DOID:0080542
Synonyms: HPI; Hyperprolinemia Type I; HYRPRO1; proline dehydrogenase deficiency; proline hydrogenase deficiency; proline oxidase deficiency
Parent terms: is a autosomal recessive disease; is a hyperprolinemia
